metal resistance: increased (lead nitrate)
Saccharomyces cerevisiae S288C, Saccharomyces Genome Database phenotype annotations

Parent terms: is a metal resistance: increased

Genes whose perturbation gives this phenotype (1):
- RIM15 (protein kinase RIM15): null, classical genetics PMID:32248397
